Organism: Homo sapiens
Source: miEAA, miRWalk GO mature

microRNAs (5):
hsa-miR-1-3p, hsa-miR-124-3p, hsa-miR-26b-5p, hsa-miR-335-5p, hsa-miR-433-3p

microRNA set: GO0060113 inner ear receptor cell differentiation
